Organism: Rattus norvegicus
Source: miEAA, GO Annotations indirect mature

microRNAs (1):
- rno-miR-214-3p

microRNA set: cellular response to histamine (GO:0071420)
